Organism: Escherichia coli K-12
Source: Gene Ontology annotations
Aspect: biological process
Evidence codes: IEA electronic annotation

Genes annotated directly (2):
- plsY (putative glycerol-3-phosphate acyltransferase): involved in, IEA
- plsX (putative phosphate acyltransferase): involved in, IEA

Further genes annotated to more specific terms (61):
arnC, waaA, glmU, ispA, glpQ, pgpC, eptB, arnT, acpP, cdsA, clsB, dxs, dxr, pgpA, lpxP, lplT, plsC, ispD, ispF, dgkA, cysQ, gnsA, arnB, lpxD, fabZ,
pgpB, lpxL, gpsA, idi, clsA, clsC, pssA, ynbA, ispH, arnF, lpxC, pgsA, aas, rssA, arnA, arnE, ispE, lpxT, pldB, plsB, arnD, lpxK, ynjF, yaeI, psd,
suhB, pldA, yegS, lpxH, cdh, ispG, lpxB, lpxA, fadD, pagP, lpxM

GO term: phospholipid metabolic process
The chemical reactions and pathways involving phospholipids, any lipid containing phosphoric acid as a mono- or diester.
Identifier: GO:0006644
Synonyms: phospholipid metabolism
Parent terms: is a lipid metabolic process; is a organophosphate metabolic process
Child terms with annotated genes: glycerophospholipid metabolic process (23); phospholipid biosynthetic process (54); phospholipid catabolic process (2); geranyl diphosphate metabolic process (1); farnesyl diphosphate metabolic process (1); isopentenyl diphosphate metabolic process (7); lipid A metabolic process (23); dimethylallyl diphosphate metabolic process (3)
